Gene set: developmental compartment
Species: Drosophila melanogaster
Database: FlyEnrichr library Anatomy GeneRIF
Set type: genes linked to the term through PubMed papers that mention both

Genes (11):
ap bi Ca-alpha1D Cp36 dpp Egfr Graf hh Inx2 N STUB1
